farnesylated protein binding
Homo sapiens, Gene Ontology annotations

Binding to a farnesylated protein.

Identifier: GO:0001918
Parent terms: is a protein binding
Aspect: molecular function
Evidence codes: IDA direct assay

Genes annotated directly (1):
- AIPL1 (AIP like 1 HSP90 co-chaperone): enables, IDA PMID:14555765
